# cardiac neural crest cell differentiation involved in heart development

Organism: Rattus norvegicus
Source: Gene Ontology annotations
Aspect: biological process
Evidence codes: ISO sequence orthology

The process in which a relatively unspecialized cell acquires specialized features of a cardiac neural crest cell that will migrate to the heart and contribute to its development. Cardiac neural crest cells are specialized cells that migrate toward the heart from the third, fourth and sixth pharyngeal arches.

Genes annotated directly (1):
- Ankrd11 (ankyrin repeat domain 11): acts upstream of or within, ISO

Further genes annotated to more specific terms (13):
- Twist1 (twist family bHLH transcription factor 1)
- Pitx2 (paired-like homeodomain 2)
- Ednra (endothelin receptor type A)
- Cdc42 (cell division cycle 42)
- Hes1 (hes family bHLH transcription factor 1)
- Hand2 (heart and neural crest derivatives expressed 2)
- Edn1 (endothelin 1)
- Mapk3 (mitogen activated protein kinase 3)
- Cited2 (Cbp/p300 interacting transactivator with ED-rich tail 2)
- Jag1 (jagged canonical Notch ligand 1)
- Dicer1 (dicer 1 ribonuclease III)
- Mapk1 (mitogen activated protein kinase 1)
- Folr1 (folate receptor alpha)

Identifier: GO:0061307
Parent terms: is a neural crest cell differentiation; is a cardiocyte differentiation
Child terms with annotated genes: cardiac neural crest cell development involved in heart development (13)
